TBX2 (T-box transcription factor 2) (part 2 of 2)
Homo sapiens, GTRD 20.06

Method: at least one ChIP-seq meta-cluster of the factor in the promoter, -1000 to +100 bp from the transcription start site

Bound genes, continued:
ZNF252P ENSG00000278918 PYURF ADAM15 ZNRF1 ANGPTL6 ACTR3C OXR1 ENSG00000248993 ATP6V0B HTR7P1 ENSG00000256030 UBFD1 ZNF268 COL25A1 EHD4 SLC66A3 ERLIN1 RXRA UBE2D2 HOXD9 ADORA2A ENSG00000233058 SRSF2 IL13
DISC1 PHF6 ENSG00000269473 PEX10 RTL5 JRK CDK3 TRD-AS1 B3GNT9 AC100871.2 AC093503.1 LRRC61 LINC02453 PRR3 LINC00473 ZNF599 ELAVL4 BFAR C1QBP PLEKHF2 ARMCX6 ADAMTS3 LINC01128 PHF10 COL6A2
TMPRSS6 PDS5A LINC03033 CHCHD6 SF3A2 PHYH ENSG00000225762 SKOR1-AS1 MIF4GD-DT DNAL1 NEDD8 ENSG00000256632 NXF1 NRIP1 ENSG00000204860 ENSG00000279283 MIR449C PTPRK PEDS1 SIAH1 ZNF529 ATG10 ACAD8 PXN ANKRD55
ZNF23 KLHL21 GPNMB MTCO1P51 ZNF491 EXTL2 ENSG00000188002 CNGA4 NLRP1 PSMB6 MXD4 ENSG00000185041 LOC107985532 NRN1L DEPDC5 NUP107 COPS8 TOB2 LINC03011 RNU4-40P CTDP1 LINC02593 DIP2A AC092354.1 TMEM192
CSRP2 TBCC ENSG00000267314 CHPT1 SPRYD7 TIAM2 SYNCRIP PTK6 TTC32 AC073314.1 MIR3657 NPHP3 PSMA7 SIPA1L1 RPUSD2 BCL9 IZUMO1 BICDL1 TEDC2-AS1 PIK3R4 FBXL2 LINC02965 UCHL1 NTN3 LOC105372295
ENSG00000184220 LRRC43 LINC01126 RABEPK RN7SKP276 MRGBP LOC101927993 GTF2IP12 U2AF1L4 GNPDA1 BBIP1 LMNB2 MRNIP-DT FAAP100 SLC12A2 SEC1P BMS1 ADAMTSL2 IRF2-DT ZC4H2 MIR6090 AC015802.4 ENSG00000235994 ENSG00000272980 CDK5RAP3
MFSD6 WHR1 ARHGAP4 FRS3 CDKN2B-AS1 ENSG00000233396 ANKRD37 MCRIP2 AC127521.1 C19orf47 PRKAG2 CSGALNACT2 EML4 AL161937.1 HSD17B1 PEX11A LRATD2 HPS6 ZNF24 LINC01271 NME6 IFT140 MTM1 CHST15 KATNIP
GATB ODAD1 RRN3P4 JMJD4 TLX2 DGCR8 GPR162 LSM6 PLA2G6 EGFR PIK3IP1 MIR4259 AC095057.2 CSNK1D SELENOH RPPH1 AC012358.3 SEC16A FAM171A2 FBXL7 SHPRH MCRIP1 SLC26A2 AL357140.2 ZNF232
CRKL EFHB ENSG00000237053 ENSG00000278952 IFRD2 GHDC LOC105377134 RNU7-51P TPM1 HDAC7 ENSG00000279799 DPY19L4 NCOA3 DHCR24 ZNF644 TLNRD1 TTC8 CYB561D2 BKGD DYNLL1 AC108134.2 ENSG00000237118 ENSG00000237352 SH3D19 TNFAIP1
MTERF1 PRTFDC1 ENSG00000177337 FXR2 TMEM11-DT CYP26B1 UBXN2A NISCH IFT122 ENSG00000223653 IFT74-AS1 LOC102546299 FAM241B C2CD3 TIMM29 ZNF775 STRA6 RNA5SP283 CHD2 ZNF730 TRA2B CCT3 ENSG00000267751 MUC1 SLC38A9
STAMBP DRC9 ENSG00000250330 PHAX STK33 AC008735.2 SMYD4 LARP1B ENSG00000261553 TSNAX-DT SLC25A38 AL139384.2 MAP4 MKNK1 TCF12 PSMG2 STON1-GTF2A1L YARS1 HYOU1 AL158835.2 RNU6-920P CZIB OXCT1 CCDC69 ZFPM1
H2AC6 POLR1H CREBRF FRYL TOMM5 EIF1AD SLU7 ENSG00000221990 ENSG00000224786 GBA2 DNAJB11 CHD8 SLC44A1 VPS33B PPM1E PKD1L2 UBE2F-SCLY TBX18 SLIT3 CYB561D1 ENSG00000250692 ARHGAP12 LUC7L2 PRAME AL022313.2
LAMA5 FBXO36 TCP11L1 CEP57L1 ARB2A DNTTIP2 HARS1 ZNF132 HMCES NCKAP1 UPP1 ENSG00000263809 CAMK2N1 SMCR8 FNIP2 ENSG00000242242 FADS3 AL137802.2 RPL12 ZNF346 DCAF15 LTV1 SPAG4 ENSG00000235214 GSR
ZNF304 THSD4 ZNF274 NRSN1 LOC124901355 IL40 VOPP1 AC005523.1 ZNF566 ADAMTS17 CDYL IFT38 FDXACB1 ATXN10 ITGB3BP SH3TC1 RPL41 ENSG00000255439 ZFYVE27 LINC02288 ENSG00000279879 ENSG00000270299 IGF2R ENSG00000180071 RAVER2
AEBP2 LACTB2 RPL22 ADAMTSL5 AC005972.1 ENSG00000255236 PPIL4 RPL13AP11 MED15 KHDC4 ENSG00000230482 ENSG00000251011 ATP1B1 PAM16 CNKSR2 GNAS ENSG00000223398 SETMAR PSME3IP1 PKNOX1 MAN2A1 LINC01192 LONP2 RIMS4 CHMP5
CAPN15 MISO1 ITGA7 TATDN3 NUTF2 OBSL1 NDUFAF6 ERI1 TSTD2 MAML3 ENSG00000256206 RFPL1 OXTR ARPC4 TM9SF3 ENSG00000228065 PRORSD1P KYAT1 RNF103 CFAP65-AS1 SUPT7L WBP2NL RUBCN G6PC3 ENSG00000231764
GATA2 WDR83 SNAPIN SNAP23 RDH10-AS1 SLFNL1 UBOX5 LINC01465 RSBN1 SIK2 ENSG00000260657 SLC25A36 SGSM2 DDIAS MAZ MATCAP2 SUPT16H FRG1 DDB1 LOC124902860 ENSG00000234207 SNORD43 PDZD2 NME9 CSTF3
GOT2 BRF1 ZNF672 ZNF667-AS1 SLC27A3 FNDC3A LOC100506474 HYPK UMAD1 PICALM DDX18 CDIPTOSP C1orf56 PSMD12 ENSG00000279362 SAR1A RUFY2 ZCCHC18 CPPED1 ZNF746 AF131215.2 GSK3A ENSG00000272438 PDCD2L SLX9
MICALL2 PDGFC ENSG00000224093 BMP2K SEPTIN7P13 ENSG00000260475 LINC02271 TRIB3 RPS6KA4 DIS3L-AS1 NR4A1 RELA AC024614.2 DNPEP SNHG4 ENSG00000254635 MAP6D1 SND1 CIC TECPR2 WASF2 SNAP25 ZDHHC7 AL513320.1 SCAMP2
AC099508.1 DPP7 ENSG00000255966 LINC03015 PLEKHO2 APPL2 ADA2 ENSG00000256966 FAM133B FAM168A TRNAU1AP MSMO1 RNFT2 RNF44 LRCH3 EPB41L2 SLIT1 ENSG00000240520 TMEM41B AC093248.1 HAUS7 TMEM143 IRAK4 EVI5 ANKRD52
LCN8 GOLGA4-AS1 TSGA10 Z82244.2 PRPSAP2 LRIT2 KIAA0319 API5 TSPAN18 CASP9 MARCHF6-DT CAP1 BCDIN3D-AS1 MTRF1L SURF1 KLHL11 TBC1D31 MRPS23 CWC15 DIP2B ERMARD RTKN MLLT10 PIGN C8orf76
ATOH8 CACNA1D MINK1 RPS3 PTPN12 TOR1B ENC1 PDAP1 CKS2 CCDC124 SNAP25-AS1 SLC4A2 SRC SUN1 CATIP-AS1 LMF1 NFYC ENSG00000238344 MTDH CD163L1 TAS2R2 VAMP2 TRAJ14 HEMK1 RNU6-2
GUSBP11 ANKRD46 NSUN3 LINC02734 SF3A3 TP53I3 KCTD12 COQ8A PLEKHB1 SNHG7 ITGA6 PSME4 GORASP2 HK3 AL162391.1 PIK3R1 ENSG00000255432 FCRL3-AS1 LOC124900372 KRTCAP2 DCTD CCDC184 MVB12A SDHAF3 GUSBP1
SMG1P3 ZC3H12C CACUL1 PLPPR5 AC090826.2 COA3 TMEM223 VRK1 ING1 ENSG00000247324 CPEB1-AS1 HSPA6 RANBP6 ATP1A1 SEPTIN7P9 PIPOX SLC37A3 PRO1804 FAM149B1 PABPC1 AP001412.1 C12orf43 CNTN4 TNFAIP8 MIR193A
ANAPC5 SLC24A1 PALM KCNB1 ENSG00000174840 ENSG00000244560 AKAP8L PROS1 LINC00347 HCG25 TBC1D16 ATAD1 NUDT16-DT FRAS1 JMJD6 KDM2B KRT8 BTK NR2C1 CCNL1 RN7SL531P FBXW5 RNF115 TMEM8B TMEM11
LINC01275 LINC01770 DACT3 ENSG00000233766 SUPT5H RSRP1 FSIP1 MAP4K1-AS1 PHTF1 MED13L ENSG00000272752 EIF4A3 FLAD1 CCDC146 UTP11 NPFF ENSG00000283635 DYRK3 SCYL2 ANO3 EBF1 TNRC6C LRP6 MYCBP2 ZNF221
ENSG00000277072 TTC13 CADPS LOC101927822 LETM1 CAMTA1 EIF1AX TAMM41 ENTR1 FZR1 TNFAIP2 FAM222A AC068790.4 ENSG00000214439 PFDN6 NOG DDX55 POPDC2 ADK FBRS DET1 ABCA12 STRIP2 AL139120.1 LINC01315
MTA2 MAP4K3 WDR87 MAN2B1 SLC52A2 ENSG00000197912 AKR1A1 LOC101927572 POLR1G TMEM139 IBTK USP3 DNAJA2 PLEKHA3 NDST2 C8G CD55 VIPR1 SENP8 TBL2 AC023509.3 SLC1A3 CREB3 ARRDC1-AS1 AGAP3
YTHDF3 SFXN1 ORMDL1 HSDL1 USP32 ENSG00000250622 ENSG00000228044 AC005486.1 SCOC PNMA8B STIM2 DCAF6 AC012368.1 LINC00710 MYL12A ENSG00000253623 B4GALT7 LINC01250 MIR99AHG MGAT2 TLL2 BLOC1S1 SUGT1P1 EPHA10 ENSG00000283332
ENSG00000261431 OSCP1 TSNAX BAG1 IFT54 ENSG00000281010 AC092944.1 GTF3C3 ARL6IP5 TMEM14B PTK2B LOC124903037 SF3B2 RCN3 ZNF592 AC078846.1 STAP2 HSD11B1L DTYMK MFAP2 ERG28 TNFRSF19 ENSG00000248101 SKIL ID1
P2RY2 PHF12 KCNC1 PCGF6 C11orf58 ZNF25 PCBD2 ENSG00000283563 HP1BP3 RPL17 H1-9P ENSG00000227671 AL031432.3 RBBP7 CCZ1B GPD2 FBXO48 MED23 ENSG00000258957 PTP4A1 INSM2 HPCAL4 GPANK1 TTBK1 DRC4
ENSG00000258728 LSM10 LOC124904048 WFDC3 ARHGEF12 EXD2 PLLP THUMPD3-AS1 RAB24 ENSG00000271526 KCNK5 CSNK1G3 RGS20 RERGL AC044839.3 PAPOLA C2CD5 ALDOC LOC105373643 TTC17 PTRH1 KCMF1 IPO5 TJP2 ERI3
KLF10 NAPB TTC9C OTUB2 FZD5 ATRN RELT PWWP3A MSI1 DCUN1D1 AL157762.1 CLP1 PGM1 CEP135 EFR3B AL118558.3 GCNT1 PELP1-DT RERE ENSG00000225975 TMEM145 ETS1 ENSG00000186301 CLIC4 ENSG00000254732
ENSG00000227227 CCDC125 MKNK2 TMEM126B HSD17B14 ECE1 PEX5L-AS2 GNG2 SHLD1 CMTR1 TP53BP2 PTPRH GRAMD4 RNVU1-31 SYNE2 PLEKHA8P1 EML5 RPL21P25 LACC1 CNTN1 RAB3IP-DT ENSG00000267144 MAU2 TUBG1 CAMLG
PPP1CC CFAP45 ZNF891 SAE1 AC009133.4 PDCD6IPP2 SOS1 OTUD7B PPOX SNX4 PLPP5 KCNAB2 ALDH1A2 PKDCC INTS12 ZNF225 CRLF1 HNRNPU RHBDF1 RGS3 PTPRN2 AC018558.2 SRSF11 CEP112 CLDN15
FEM1B SNX29 FAM3C ENSG00000268869 COXFA4 DNAJB9 ENSG00000244239 PAN3 DDX59-AS1 ITGB3 BRD3OS TIPARP NFKBIB SNHG11 COG2 ENSG00000280277 S100A13 FBXO42 SNORA57 ZBTB5 EXOC3L1 ENSG00000269139 GABRG3 SAMD8 DEPP1
MYL6B SPRED2 AC103724.3 HIPK3 THBS3-AS1 KRT8P12 C8orf58 UBC ENSG00000263293 MIR3663 PEMT PCOLCE-AS1 RSAD1 LOC124903031 AC022467.1 ARIH2 CMTM8 ULBP1 NUP93 AC005786.2 BCL2L1 MYADM RN7SL665P GPAM CAPRIN1
MIR346 WASHC2FP CRHR2 MSRB1 ROMO1 TADA2B HPRT1 PDCD7 TOR3A ACVR1 ASB1 DLAT PRXL2A PSMB9 NLE1 KDM3B GTF2H4 SLC25A13 ARL1 BFSP2-AS1 HSBP1 PRRT4 GOLIM4 AL355306.2 CELF3
CD274 ZSWIM1 RHBDL3 ARSA MTFR1L ID2 ENKD1 SLC25A42 ABCA2 RTEL1 FIZ1 CLN5 RANBP9 CNTNAP4 TEKT2 MRPS14 ENSG00000256630 ZFAND4 STIM2-AS1 RPA1 HMG20B ENSG00000279865 HNRNPH3 APEH CNTN2
STARD10 ZNF547 SDK2 WDR93 FRA10AC1 ENSG00000215464 AC022113.1 REEP6 LINC03100 ABR DCUN1D2 MRAS CABIN1 ACP6 ENSG00000258101 OAT C1QTNF6 VPS13A MGLL NET1 ENSG00000271335 GTF2A1 TDRD7 CEP170 HAUS8
SZRD1 ZNF251 TOX-DT PCDH1 RTN3 STEAP3 POPDC3 LBR GEM RNU12 VARS1 C1orf159 TSPAN17 SCN8A BIRC7 AARS2 RNU11 ARL6IP1 PLSCR4 LOC645967 NADK2 ELOC AC093627.7 LARP7 DIABLO
TTLL3 AC063962.1 CMKLR1 DIDO1 LPXN TSPAN10 LINC02848 ENSG00000272277 GYS1 MAST4 AP000781.1 RPS6KA2 EFHC1 DNAH2 FMO1 CHGB RMND1 MIR7-2 ENSG00000271099 ANXA3 EXOSC9 CDC42BPA LMBR1 ZNF225-AS1 AC068594.1
PSMD7-DT ZNF862 PLS1 WDR19 LOC100128093 DNAJC6 DAGLA BORCS8 RNF138P2 CUL3 ENSG00000229204 TBL1XR1 UCN CSKMT DPF1 GIN1 AKAP11 AC016257.1 BCL7C ENSG00000227438 PPIE ABCA17P GPC1 ZNF7 NBN
SNHG16 POLM GTSE1 SPNS1 ERICH1 RPS20 NAXE GABARAPL2 TUBA1C GPHRB LRRC63 DBH EXTL3 PCGEM1 TAB3 ACTR8 POLR3A ANO10 AL033528.2 WDR31 HEMK2 AC073957.1 RNF217 ERF BICC1
MT2A SLC9B1 ARHGEF1 RNA5SP21 BAIAP2 ENSG00000254791 ARFIP1 AC093512.1 PEX11G OSBPL3 AC027031.2 C11orf96 ALDH1B1 RTBDN-AS1 CKAP5 TAMALIN PROX1 POM121C AKTIP DDC ZNF143 STUM RPS24 PSMA1 DGKE
KCNIP2 TUBB4B PTPRO GPER1 CCNB3 ENSG00000266673 DHCR7-DT SEMA6A AURKA RNU6ATAC ENSG00000272734 AC113398.2 C3orf18 ZNF768 ENSG00000279630 MIR6790 CIBAR1-DT ANKRD11-AS2 ENSG00000282995 ING5 SLC35F2 RDH11 LGI1 VSTM2A ZNF552
ENSG00000004866 PAQR3 ZSWIM4 HOATZ FAM53A POLDIP3 ARHGAP44 NF2 ENSG00000260443 FSD1 FMN1 KANSL3 TAF1 CASC2 SLC9D1 FAM89A TRIP12 USP5 NTHL1 LINC03146 ENSG00000223745 TLE4 COX5A SEMA6C IQSEC3P3
ENSG00000280916 ABCD1 SIAH2 MYO15A COL14A1 SRSF7 EPS15 ENSG00000249352 PCID2 RNASEH2C STK25 AC127002.2 AGBL5-AS1 ATP6V0D1 CALR3 PHF5A BBX FAM110A ENSG00000230555 RPL14 ENSG00000278144 ZNF667 CEBPG AL137856.1 LIMK1
FAM131A FLRT1 MSANTD2-AS1 JARID2 ZCCHC17 PLCD4 AC129915.3 SRSF1 PSMF1 CYRIB QPRT LINC02202 ODAD3 NOXA1 MAGEF1 ENSG00000258048 SIRT1 TIGD4 ENSG00000277782 MIOS C1orf105 RGS5 ENSG00000258017 CSGALNACT2-DT TBC1D30
ENSG00000229766 LINC01447 PMPCA NDUFV3 LINC00471 AC016027.1 CIBAR1 ZNF271P AC092436.3 ZNF354B HAT1 MIR4470 ENSG00000272822 GOLM1 MIR4479 SSBP1 HSPB6 TRBV6-6 WDR70 TADA3 GPN2 PKD2L2 DNASE1 C5orf63 LINC02248
AL512604.3 EDNRB RANBP2 CREB5 SUMO3 JUND ARC WNT5B LRIG2 DEGS1 BAHCC1 SP3 CDC27 RPP25L ENSG00000279901 SYCE2 SERGEF COX19 COL5A1 ROCK2 FRMD3 CROCCP3 CFAP99 PTAR1 LYPD5
ZNF549 JAK2 KBTBD6-DT ENSG00000235501 EYA3 MIR181A1 WAC BOP1 INAVA PRPF38B YPEL3 LRRC8A ENSG00000267282 KIDINS220 C20orf141 KAZALD1-DT ENSG00000245552 CHD7 CITED2 AL359711.2 DPYSL3 FAM120AOS AP001046.1 TSPYL4 EFCAB14
CCDC88B TLN2 CGGBP1 KRT9 ACO2 LOC102724159 TRAPPC2B PHF3 ODF2L WWC2-AS2 ENSG00000241098 DBF4 METAP2 NBPF1 UQCRC1 BMP1 AL023803.3 ZNF337 KLHL17 RNU5E-1 XPOTP1 YWHAB PIWIL4 INTS5 TFPT
IRS2 PIK3AP1 SCDAL KCNT2 ATP6V0E2 DCUN1D4 UAP1L1 STX1A TOP3B FAM185A GABBR2 MED1 ANKMY1 RBBP4 CAMK4 NEIL2 HIVEP3 KIAA0513 RABIF EPRS1 ENSG00000263326 AL133260.2 AC007849.1 LOC105376588 POLR2J3-UPK3BL2
ZNF318 TRIAP1 NAA60 E2F6 SSH2 AGRN AP005202.1 PSCA ENSG00000229830 AHI1 SLC6A15 TATDN2 WDR1 FAM110B ENSG00000264860 STK4 NUP133 ZHX1-C8orf76 GEMIN5 DENND6A-DT TRCR1 MICB GEMIN6 LOC101927661 WDR77
ENSG00000230866 NDUFA10 SALL1 PRCP TBC1D22A LCP1 ABHD18 ZSWIM2 TMEM216 MIR4505 AC005901.1 FLII QTGAL ATP6V1G2-DDX39B TTC14 PHYHIPL ENSG00000223546 STK4-DT RFXANK DPY30 SMCO4 CBLN2 RBL2 RNU7-1 DTD1
CXXC5 RFC2 CILK1 RPL26L1-AS1 MAPKAP1 CDK6 CCNO TRIM29 NUFIP2 CDV3 MXI1 TNRC18 RGS10 RNA5SP30 XPOT UBE2G2 AL132642.1 DDX52 ENSG00000237301 POFUT3 BBOF1 YLPM1 APLP1 GPR37 DCLK2
EEF1AKMT1 LOC100996437 TNFRSF13C LOC124903852 NEFL SURF2 DLGAP3 STAT1 CHCT1 CFAP20 ENSG00000274547 TMED2 FBXO10 ADAMTSL4 RUNX1T1 ST20-MTHFS MDH1 PMS2P3 H1-10 MLLT1 BLZF1 ADGRE3 AL157813.1 ZNF638 NR1H2
GADD45G LRRC23 ZNF281 MTG1 H4C4 RSF1 KCTD3 MIR616 HSPA9 DSE TMCO6 NQO1-DT FBRSL1 ZFP30 DNAJC30 ENSG00000280270 UGGT2 AMZ2P1 ACTA2-AS1 ENSG00000260338 RNF167 PLEKHM1 BRD2 SEPHS1P6 KDM1B
MGAT5B IQCH ANGEL1 CTNND2 SHLD2 AK3 SETBP1 MARK2P19 AC123595.2 VLDLR ALG1 ETF1 ATP2B1-AS1 SECISBP2 MRPL28 NHSL1 ZYX BMP2K-DT LAMA4 ITGB1-DT MIGA2 SLC39A14 FLVCR1 AC092673.1 FIBP
ENSG00000230955 MYNN TRAJ13 FBXL9P AVPI1 HAND1 B3GNT2 ENSG00000281311 AC068196.1 RAP2A DGAT2-DT C6orf47 ENSG00000248925 ADAM23 LINC01607 XPNPEP1 GHET1 KARS1 ENSG00000268643 CCDC162P RN7SL2 PLA2G4E-AS1 ADRM1 STK36 C1orf53
ELF2 SATB2 SH2D3C ZNF226 AP1S1 TRAK2 EEFSEC ENSG00000262445 PRDM11 GMEB2 LINC03143 TTLL1 MRM2 PHKG2 AC074135.1 CGRRF1 LTAP1 CDCA5 SYT6 ZNF334 ZNF398 CLDN12 RAD51D RN7SL743P SNHG26
AC027307.1 SPATS1 IQGAP1 TLE3 LTA4H ABRAXAS2 ENSG00000231251 GAPDH TREX2 AC118658.1 GBA1LP ENSG00000237436 ZNF521 LINC01829 ENSG00000230832 MAP4K2 C19orf53 ENSG00000124593 PTCH2 UCKL1 PDE2A PACC1 SLC6A6 IGHMBP2 ZSCAN9
SPATA24 ACAT2 BRWD1 LOC124900198 HMOX1 FRG1-DT SIX2 FAM229B LINC01409 ZNF282 TMED7-TICAM2 ENSG00000237879 MTRFR CLIP3 CA11 AP001107.5 CTU1 AC104985.2 LINC01322 ENSG00000272741 FNIP1 NR2F6 ABHD5 AC012615.1 AP002383.2
AC144450.1 LIX1L NANOS1 PPM1F RBM19 PPFIA4 ENSG00000273596 ZNF607 MORC3 PLP2 PHF19 SSU72 KCNH1 LINC00654 IGSF9B ENSG00000064489 ZNF787 LOC105375341 TMCC2 ADAT2 AC090360.1 CFAP184 ENSG00000205622 TTLL13 ATF3
LINC02532 VTRNA1-3 MED16 ENSG00000282975 PRKCI CDPF1 SEC31A TRAM2 THAP6 PRPF39-DT ENSG00000178457 AL049780.2 SULT2B1 AHCYL1 NACC1 ENSG00000279329 BX284668.6 ZMAT1 ARL10 ENSG00000278860 ENSG00000225138 CASZ1 RPL36 NCBP3 PPIL2
RNU6-1 CBX8 SH2B2 DCAF16 TOMM20L MARCHF3 ENSG00000223473 CPS1 LRFN3 CDC20-DT TDRP RPL38 HDGFL2 TMEM115 RANBP1 ENSG00000271576 ZNF639 EHMT2 CEPT1 SNHG25 EEF2K EFEMP2 ENSG00000253603 CSTPP1 NOL3
FAM47E KCTD5 G2E3 TSNAX-DISC1 LOC124900316 TBCB ZNF292 UNC5B FAIM2 DENND4C STK3 MAVS SANBR UCHL3 OAZ3 GLT8D1 GAN FASTKD1 EMILIN3 DLG4 DPP9 GMPR FTSJ1 TBC1D24 VEZT
ZNF223 RBFOX3 ENSG00000259475 LRIG2-DT TTI2 LINC02898 CLDN5 LOC124900535 DZIP3 ASNSD1 SLC25A20 VEGFB CHRNA7 ZBBX GNG3 BCAS4 MYL4 CIMIP5 TBCD FRS2 METTL15 LPP ENSG00000213160 NRXN1 ENSG00000265818
PGM2L1 NENF METTL3 FRMD8 TRAPPC12 YPEL3-DT ACTR1A FAM86FP PHLPP1 ATG7 EXOC7 HNRNPM WASHC2C WDR89 VAV3 RNF126 FAM124A MPHOSPH6 CLK3 CDK18 SHOX2 RRAS PBX1 PNMA1 PIR
AC026785.3 LMBR1L AC126696.1 TIMM21 TSC2 LIMA1 ZNF354C NTNG2 USO1 NFE2L2 PHF14 PSD ATAD2B CSK NACAD CAB39 FRG1HP KIF17 CSTF2 CIRBP UGT8 QTMAN ENAH HSPB8 Metazoa_SRP
MRPL4 YTHDF2 AIP IGSF3 SLCO4C1 USP41P NELFCD ENSG00000242337 MRPL20-AS1 CDKAL1 TMEM147 LINC01495 CARTPT ASAP1 ZNF567 AC087623.3 ENSG00000249112 ZBTB35 LRP3 AL161772.1 LINC01600 U2SURP-AS1 THRAP3 RPS3A BBS9
AL354892.1 PPP2R1B TYW1B FRG1JP ZNF785 CCDC28A-AS1 FNDC5 KATNAL2 ARID3A ENSG00000234690 CYTH3 DUSP6 ENSG00000233723 MRPL9 ENSG00000229582 AC004825.2 ENSG00000257252 C5orf15 JUP EML3 MZF1 RBBP5 WASHC3 EFHD2 GRAMD1B
ENSG00000178636 ATOSA ATP5MK RAB23 SDAD1 ARAP1 EIF4E2 SIRAL2 BPHL PDIA6 FBXL3 ENSG00000277142 RNF19A MYORG MAP3K2 MTMR12 C17orf75 DOLK CCDC77 FAM240B EIF3D ERCC5 ABLIM1 BTBD17 PRKACA
VCF1 DCK CMPK1 TTC31 RANBP3-DT ENSG00000256825 FKBP3 MAP1LC3B RAB29 ARFGEF1-DT DIPK2A AL627171.1 LINC02511 SBK1 UXS1 CYGB ALG5 DAG1 LINC00934 KLF7 ENSG00000262660 ENSG00000263212 CFAP73 OR8B8 ENSG00000273299
NPRL3 NAGA AC109462.1 RAB30 AJ009632.1 ENSG00000267125 BPTF PRPF6 ZFHX2 TTC21A EPS15L1 PGK1 MNT GREB1L CNOT6L ZNF568 KIF21B GPSM2 FCHO1 CNOT10 ENSG00000264538 THYN1 ENSG00000260233 GALNT14 ZNF696
ACADVL CNTD1 KPNA1 LINC03122 NCBP1 CD320 DHX8 RUNX3 ENSG00000278050 ZNF169 NKIRAS2 GALNT13 ZBTB7A ENSG00000255790 ENSG00000243501 NUP188 RAD18 ZNF177 PAIP2B DUSP16 SDHD PARP6 NFIA NEFM ENSG00000271949
LGMN RHOF LUZP2 OPN3 BIRC6 ATP6V0E1 LCORL ACACB AC008676.1 EIF4ENIF1 AL008721.2 IAH1 PCNX1 GOLM2 AC103591.3 OLFM3 LMTK2 ZDHHC4 AP3S2 TSNAXIP1 IGFN1 LACTB2-AS1 CASD1 MDN1 MCF2L
DHRS13 MAGI1 DNAJC27 EHD3 R3HCC1 ADAMTS18 CTNND1 SMC1B CEP295 ERCC1 LRRC2 AC018761.2 FCGRT PPP1R8 LIX1 ENSG00000246250 ARNT2-DT GATAD1 MYC PPHLN1 TRIM24 ZFP28 CX3CL1 TDRKH ID2-AS1
VWCE ENSG00000243022 CYB5R4 SERPING1 ATXN2-AS GNRHR2 RNF32-DT SMARCD3 BSN PIM1 KIFC1 CLUH FGL1 PXMP2 HERC3 C17orf67 MID1IP1 USP15 LRWD1 MICAL3 STOX1 LETMD1 NSMF CDK2AP2 WDR86
NBEAL1 ZDHHC17 SPOCD1 CHMP1B SLC8A2 BLTP3A ARID1A RBM28 ELL PIP4K2B ENSG00000279878 SLC12A7 ZNF879 LINC01679 MTHFR ZNF767P TARS2 AC092634.4 KIZ NAGS MRPL21 PELP1 ENSG00000255073 TUBE1 RMND5B
LINC02846 SEC13 POLR3G XXYLT1 CAPS2 AAMDC NEURL1B SPHK2 PGAP6 LOC101927259 PTMA ERGIC1 MRPS34 UCK2 SLC35B3 E2F4 ZCCHC24 RMDN3 SLC45A4 PLEKHA2 LINC02534 INKA1 AC010761.2 ZNF106 DDX17
HMGXB3 ZC3H3 TTC23 KDM1A MEIOC LEMD3 DHRS11 NOM1 ADAMTS2 MRPL34 CHST10 CISD3 SEC61A2 AL121906.1 IWS1 MAP2K2 CCZ1 SEC23IP ATAD3B GLUD1P3 ENSG00000260219 WASF1 ENSG00000238166 LIPT1 TMEM87B
POLR2J4 ENSG00000268173 AL583722.3 AC079305.1 UTP23 LINC01569 NAT9 DPF2 ENSG00000159239 LRBA AL049812.2 LOC100652758 ENSG00000214301 CALCOCO1 ENSG00000116957 PNRC1 MAGOH ILK WDR25 TRAF3IP2 SMURF1 ZNF217 AP1G1 FKBP8 MCM9
RNU1-132P MIR4519 DNAJB12 ASF1A PIAS2 ENSG00000278977 ANKRD39 RNA5SP155 TOM1L1 BUD23 REPS1 LRRC8B ENSG00000279140 CLDN11 PDE4D SNX9 ARG2 VCPKMT HNRNPUL2-BSCL2 FHL2 AP3M1 NDRG4 S100PBP UBA2 RNU6-8
AP000769.2 PRKCH GCFC2 HYI LARS2 FGF8 ZNF341-AS1 AC087521.1 LOC101929609 AC000041.2 SFXN2 NCAPG CSNK2B ANXA5 UCHL1-DT ENSG00000248127 VKORC1 CDC20 FANCA FAM107B UNC45A MYO9B RAB14 GPR3 LOC101927269
ADISSP AC048341.2 ARL3 NOL8 VPS33B-DT ENSG00000259687 CEP68 CEP83 AC140481.2 AC105094.1 OPA3 NME1 SUGT1P3 UTP18 PSME2 NSL1 TP53 ENSG00000279259 STPG1 SH3RF1 RABL2B POLRMT RPS19BP1 CSNK1E CEP55
ZNF8-DT SPATA20 WASHC5 PLA2G12A ZNF317 DNMT3A TMEM151A RAB3IP SOX5 CENPP GCN1 RAB40C LPIN1 ING4 GORAB TTC21B ARF3 TRIB1 RPS8 AC005041.3 CLSTN2 ENSG00000257800 CPNE5 PYCR2 MAPKBP1
PPIB ENSG00000280211 TGM2 TBC1D8-AS1 NECAP1 BICRAL PIM2 KCNQ1 PGAM5 GON4L AL133355.1 GRB2 KCNC4 ENSG00000229407 ACAA2 RPP21 POLR3GL LOC730098 SCRT2 LINC02509 HTRA2 FBXO45 HBEGF UBE2E2-DT LOC105377543
PCDHAC2 ENSG00000232044 HNRNPD MARCHF10-DT ATXN2 ENSG00000229388 USP21 AP002815.1 SLA CLINT1 MOB4 PDE4B SERTAD1 LINC02609 RNU5A-1 SLC38A12 ENSG00000186184 FBLIM1 STMN4 PPP1R14B SLC22A11 JPX MAD2L1BP MAP4K3-DT ELAVL1
SNX1 MAP3K12 NDUFS1 WDR43 CD2BP2 ZNF674 GPR161 FYTTD1 DAP MELK ENSG00000256661 LINC02623 SNX19 PURB JOSD1 TRIM47 AHCYL2 ARHGAP31-AS1 ZC3H10 KDELR1 DRG1 ZNF570 SKP1 CHURC1-FNTB HDAC6
CLPP SPEG FITM2 CCDC50 EGLN2 SLC12A3 TMEM167B IQCE INTS9 ENSG00000260101 COX10-DT NPRL2 ZFP28-DT TMEM30A-DT NCOA4 ASB6 AC097478.2 RBCK1 VPS35L ZMIZ2 TCF4 MPV17 AC011005.4 SHC2 RP1L1
PPM1A NDUFS7 TBC1D4 CFAP20DC MAP3K9 TPRG1L G3BP2 DEF6 MCPH1-DT CARD19 DMD ENSG00000228801 ADAM19 PHOX2A EEF1E1 PRPSAP1 DELE1 ZNF713 GPATCH2 WRNIP1 MAP3K10 MTFR2 MXRA8 SLC36A1 TRMT9B
STRAP RNF214 DGAT2 CERS6 TMC6 PROSER3 SPEF1 RND3 TPRG1 LRP4-AS1 OTUD3 AC093249.2 PKIG CCDC86P2 TOMM40 TMEM105 GZF1 MSANTD2 TMEM63A NAPA ZFYVE9 RPL26 RAPGEF2 MRPL22 PRIM2
ASCC3 ENSG00000272896 RUSC2 EEF1A2 ALKBH6 CCSAP SSBP3 ELOF1 RNU6-296P CENPV FYN FTH1 RPS16 EXOC3 SCRIB GTPBP2 TRBV6-8 DCAF11 CYP2W1 MRPS17 R3HDM2 MYO5C VCF2 DLST ST8SIA2
SAMD15 RBM33 LDAH AL117335.1 FBLN1 LINC02831 AL022396.1 FAM240C TH2LCRR GAS1RR KCTD16 PDZD7 SH2B3 IQCB1 HLF FBXO4 ZNF677 DMGDH BOD1 ENSG00000232065 NNMT KRAS ZNF155 ARPIN ENSG00000245958
LAMTOR1 TMTC1 OVCA2 BMI1 TRAM2-AS1 RNF121 ENSG00000255835 ATP13A2 TBC1D12 JAG1 ZNF496 ABHD14A-ACY1 GARRE1 SFI1 U2AF2 GPD1L ENSG00000255921 RN7SKP114 AC010273.3 NFKBIL1 AC025283.2 MIB2 COPS2 B3GALT6 TCEA2
RNU6-335P LINC-PINT ELOVL2 SEPTIN4-AS1 HACD2 PARP3 UGDH APLP2 USHBP1 ADAM17 DVL1 VSIG10L EIF3J-DT NCEH1 HJV RFC5 LINC00682 NPLOC4 KCNA2 STXBP3 ENSG00000237021 GNA12 LINC00620 MIRLET7I PCYOX1
RAB6A PNPLA8 SRP14 LOXL3 CSNK1G2 ATP1A3 MCOLN1 ZSCAN23 MED11 MIDN TSR1 PRR5 AP003174.1 SMDT1 SLC25A11 TBCEL ISL1 TPK1 RAC1 RGS9 FAR2-AS1 ZFHX4 LOC124906892 RGP1 MIEF2
PURG VASP STK24 AC011369.1 SSU72-AS1 FRG2GP PLD5 HPCA KBTBD6 AC109597.2 POLR2D TBC1D13 MIR7155 DNAJC1 CMKLR2 CHLSN RRP9 SPATA9 UTP4 SDE2 SVIP ZBTB45 MED14 RETREG1 NUDT11
ATF7IP SAMD4B ENSG00000278874 ATP4B TRMT1L MAGOH-DT ENSG00000264772 CCT6B POLR3B ENSG00000230030 SYNGR4 ENSG00000281602 MTCH1 NDC1 YTHDC1 EAF2 SLK SRSF4 RPSA AL355112.1 MYH9-DT LURAP1L-AS1 ZBTB7C INO80E MIR17HG
CEP78 RAD17 LRMDA RPL10P3 KCNN3 CYP51A1 TRBV6-4 LINC02166 EMG1-1 ENSG00000215154 PRDM8 LOC105371279 PISD REPIN1 SMYD3 SIGMAR1 PCDH10-DT ZNF14 ENSG00000251396 RAB8A CLEC16A ZNF8 CCAR2 LINC01852 HARS2
MTCL2 PIERCE1 RBFOX2 DSN1 RNVU1-19 TDRG1 SPOCK1 TBX4 AHSA2P ENSG00000188185 DDX19B CFDP1 ZNF133 TIMM22 AP5S1 LINGO1 SH3GLB1 WDR12 ENSG00000267120 GLRX3 ENSG00000260000 SPECC1L-ADORA2A AAR2 RLIG1 AL162726.1
ENSG00000227790 ENSG00000259251 NFYB SRRM5 SNHG15 UBXN8 LINC00327 RALGPS1 ZNF385D ENSG00000277602 CROCCP2 SLC5A10 TEX2 ENSG00000251161 AC005972.3 ENSG00000280321 SLC35E1 CDKN2A PXK AIG1 INTS15 STMN2 GPR37L1 ATG16L2 ENSG00000261606
SNX15 ULK4 CSMD3 ST6GAL1 SMIM14-DT RUSC1-AS1 CHURC1 HDIP1 MBLAC2 AC097478.3 SCARNA16 CABLES1 LPCAT1 MRPL55 FHIP2A BUD31 KPNA4 PANX1 NCOA7 SCLT1 IL34 FBLL1 HNRNPA3P11 RASGRP2 PDE3A
TOP3A ZNF569 DKC1 ANO6 ENSG00000259788 ENSG00000248161 PITPNC1 C1QL1 PAK2 ENSG00000283549 MARCHF10-AS1 MIR548AL CUTA EIF3G AC093278.2 ABTB1 ZNF892 HMBOX1 JADE1 ERC1 ZSCAN30 VSIG10 GATAD2A VAPB KLHL12
PRKD3-DT MED9 HM13-AS1 FRG1FP SLC17A9 AC023300.1 LOC105379340 EPHX1 CDK13 QDPR COL19A1 TMEM69 EDC4 RFK ENSG00000237042 MRPL40 WDFY3 SYNJ1 MEN1 SLC30A7 RBM15 MYO1C PEG3 ELOVL2-AS1 AL359551.1
HADHA ENSG00000200084 C12orf57 ENSG00000272834 ENSG00000265008 ENSG00000278966 AC064807.3 PDXDC1 PPFIA3 PYROXD2 PPP1R16A AC010163.1 NSG2 TRAJ23 PIGC TMCC3 GUK1 ZNF283 KAT2B GLI2 ATP13A3 LOC124900275 MIR3659HG AC083880.1 RUVBL1-AS1
TEX9 CNTROB PAQR8 RANBP10 ABHD14A ATP6V1B2 TOMM40L LOXL1 PITPNA FAR2 NSMCE2 RN7SL521P SPOUT1 TNS1 PDIA5 DENND6B ARHGAP19 VIPAS39 SSR4 TSR3 LOC105371129 TMED8 HOXD13 KAT8 RNVU1-22
BRMS1L RHOC UTS2B SLC12A2-DT PPP1R15A SUPT4H1 ZNF517 ARHGEF18 SEC61A1 ENSG00000257839 POLR2M MEX3A RPL10A VPS25 BCAT2 GMDS-DT ENSG00000279656 GAS2L3 LMAN1L WDR37 GIPC1 PCMTD2 ARHGEF3 LARP4 PUM2
MIR5708 RNF31 KIFBP KIF20A GLIPR1L1 RTF2 ALKBH4 FAM221B RINL ENSG00000267360 SPRING1 SNAPC5 ZNRF2 CLTA LOC105370185 SUGT1 TMEM186 NBPF12 ADAP1 DCP1A ST13 ENSG00000272762 RNF168 SLC66A1 ILF3
LINC01431 C7orf33 MIR301B RNF130 VPS28 MTNAP1 NUDT16L1 YWHAQ YIF1A AP001453.1 HSD17B7 ADD1 TMEM45A GNB5 EVA1A DNAJB2 CDC42EP4 NELFB NDUFA3 AP000347.2 KIFC3 ENSG00000272677 KLHL22 PTCD1 ENSG00000279137
AC003101.2 CRELD2 ABCF2 CHFR KIF15 CDC50A ZNF583 TXNL4A GASK1B-AS1 PPARA ENSG00000280426 LINC00972 KCNMA1 PRPF31 BCL2L11 ENSG00000239985 RPS6KA1 SYT11 CLASP2 FARP2 SUN3 TRAPPC5 ATE1 ENSG00000283430 ABLIM2
TMTC3 TRIO ACTR1B ENSG00000255568 PDE6B PRKAR2A FARS2 ENSG00000228903 SIRT4 NUB1 CAPN10 COL7A1 YKT6 NSUN4 PAK4 COMMD1 LINC01484 ENSG00000249332 MIR4515 EPB41L3 ZNF761 PRKRIP1 AF106564.1 ENSG00000249453 CISH
ENSG00000280132 H6PD KLF3 GRWD1 SLC33A1 WFIKKN2 PHOSPHO2 FBXL6 GEMIN4 VPS29 ACSL3 C4orf46 ACLY POLL CNIH2 DBP RNF139-DT SHQ1 AC023403.1 PCSK7 ITFG2-AS1 EIF4A2 MIR4787 UFL1 AC135050.5
DNMBP CSF3R NUP214 RN7SKP125 NHLRC4 LY6S-AS1 EIF2B2 GDF15 RNU5B-1 CHAC2 TMEM14C AKR7A2 CCNJL MAPK8 DLC1 POLR2G ESRRB GARS1 IGF2BP3 TMEM141 RNY4 MMS19 NDFIP2-AS1 AK1 RPA2
RUSC1 ZNF440 FBXO46 ENSG00000225205 PIGB DNAJC16 MAP2 PCDHGC3 HSD17B11 ENSG00000255198 DCAKD PIAS4 LMNB1 TERT GBX2 CARD8 UBE2E1 LINC00869 GIT2 IDH1-AS1 ENSG00000258507 AC010319.3 DMWD HEXB ENSG00000263620
KIFAP3 SCO1 BZW2 ALDH16A1 ENSG00000256100 TBX2 HAGHL MINDY2-DT UBE3A LRRC32 SMG9 STK16 ZNF18 MAP2K1 HIRIP3 THOP1 ESYT1 COQ9 DMPK CASTOR3P PPP6R2 PLCB2 H3C4 AP005329.3 ZNF445
ETV1 SERTAD3-AS1 LRSAM1 ZNF593 AUTS2 GAS6-DT ENSG00000244619 KHDC1-AS1 CFAP43 ORAI1 PEX12 CDKL1 CCDC142 LY6K APOC3 CHERP HM13 CLMB TBC1D9B NME1-NME2 HEATR5A ZNF575 LHFPL4 AC078880.1 DPP6
SNAP47 SNORD15A PPP1R37 PART1 SH2B1 HDAC1 EPB41 LNC-LBCS MREG CHRNA4 POLR3E ERI2 ZNHIT6 NDUFAF4 LIG1 TMEM135 MATCAP1 HNRNPK FLYWCH1 TYSND1 GVQW3 MTMR4 LOC101927845 RPS18 ENSG00000253879
RAB1A MAP2K4 TMEM91 ZNF37BP SEMA5B TRADD ZNF829 POU3F1 GTF2B PARK7 PER2 PRDX2 WDR46 CHP1 SLC4A8 TM9SF2 RABGEF1 CDH7 INTS1 COX8A AC008686.1 RMP24 PHB2 JAKMIP1 IMPDH1
FAAP24 AC005828.4 FAM89B DNM1L WSPAR AC011498.1 PSMG4 ENSG00000229715 STC2 HDAC11 RNF25 RAD9B RRP7BP USP36 PHB1 LOC124904242 ZNF92 MAP3K3 RAB11FIP4 TRIM46 MMP2 VPS52 STAC MRI1 ALPK2
SAMD10 ACTR3 DPP8 NCOA2 RICTOR ARID3B ITPR1 TRAJ26 SFRP1 ITGB5 DAB2IP TMEM63B LINC01686 AC087289.2 AC078880.2 TMEM263 SF3B1 LIN28B RAB11A S100A2 COX6C CCDC33-AS1 DLEU2 ENSG00000267858 ZNF212
PAQR5 AC027682.6 EFNA1 CDK11A TMEM134 IFI27L1 EFCAB6-DT ABCD3 TEN1-CDK3 SLC10A4 C8orf82 ERP44 PSME3 POU2F2 ENSG00000263020 ENSG00000227540 CYP2E1 AL158211.3 ZNF76 DACT3-AS1 CLCN2 PKN1 TCF3 CDK5R2 ANKRD23
ENSG00000260669 DXO C1GALT1 HSPB1 OSTM1 SLC25A16 TBPL1 ZNF880 ENSG00000267676 KCNQ2 SPCS3-AS1 TICRR HMOX2 PHLDA1 CEP89 TRIM65 DSCC1 IFT74 RNH1 FADS2 H3P18 USP1 PARP2 ANKMY2 ENSG00000238287
KHDRBS1 ENSG00000176933 H2AC15 PIANP TMEM42 ZSCAN12 TLE6 LOC105372165 NELL2 MEST LOC112268270 CYP46A1 PEX1 UBALD1 CFAP61 ENSG00000270859 ANAPC4 ITFG1 KCTD18 ENSG00000256725 LOC100130612 SEMA4C CDADC1 ZNF717 RNVU1-15
KDSR ENSG00000197536 FRMD6 MIR199A1 ZNF319 ENSG00000223935 STX16-NPEPL1 MVP FSTL3 HSPE1-MOB4 SREBF2 NUMA1 ATP1A1-AS1 ADRA1B RNU7-124P RHPN1-AS1 SHF AL023806.1 SNAPC4 OTUD7A TFDP2 GDF11 TXNDC11 CISTR ZNF771
NELL1 MIR550A2 DPYSL5 CUL1 ENSG00000260148 LRIG1 AUNIP DYNLT3 PIK3CB MYH9 ENSG00000228782 NDUFA11 PLEKHG5 ELAC2 AC005746.3 NUDT19 LOC100506235 RAB27A AMT MS4A3 CDK10 TRGV7 AC121761.2 ENSG00000258311 TIMMDC1
PABPN1 AP000821.1 ZBTB25 ABHD6 CAPNS1 DPH7 RTN4 DHX16 CBX7 PLXNA2 DCXR-DT ANKRD11 SETDB1 ASL MRFAP1L1 DAZAP1 NFU1 RPL32P22 ENTPD5 ST18 PRCC SRRT RADIL GPSM3 C2CD4C
AC145285.3 TRAPPC3L TBC1D1 TRIM33 RAB4B KIF3B SNX24 ENSG00000273432 SLC30A6 CTDSP1 TTC14-DT ZNF563 DGKH RNA5SP275 AC002470.1 DENND5B-AS1 RPE KRABD5 PRRT3-AS1 BSCL2 ZHX1 CRACD APOBEC3B-AS1 RGS19 PTRHD1
NNT USP47 PDZD9 CCNC DUSP10 FABP5 JPT1 CCNQ HPF1 CST9 PIF1 DHX30 SNX3 ZNF749 PSTK COX10 ADAM32 RRN3P1 LOC124905134 ABCA7 PIGG GALNT2 ATP10D GAREM1 LINC02790
KAZN Z95114.4 TPRA1 ZNF449 OIP5 MAP1B PTK7 AC018521.4 EXT2 AEN TRMT11 DENND3-AS1 FIS1 SPATA17 MRPS16 ENSG00000268133 PARS2 ENSG00000228624 C3orf70 METTL23 PPRC1 TMEM237 BRCC3 TLL1 AGO1
AIMP2 CACNA2D1 TANK ENSG00000260093 UAP1 ZSCAN20 CARS2 RAP2C-AS1 ADNP PIP4P1 CEMP1 AC009961.1 IL12A-AS1 PRR5-ARHGAP8 TMEM72 CENPM TTF1 CD164 MTMR14 SYNPO2 RN7SL434P AC079834.2 HMGA1 ENSG00000236519 ESCO1
GCC1 GMPPB Z99572.1 LINC02722 KBTBD11-OT1 AC010271.2 RBM45 ENSG00000254192 CD200 HSPBP1 PSAP PTDSS1 TMEM160 PRKD3 CEP250 LOC105373888 ZFYVE21 MAD2L2 SAFB2 LINC01471 PRKN ARGLU1 UBE2D4 HINT1 GALT
NIBAN3 NETO1 CNN3 TAF11 POLK AC005920.1 PPAN NAP1L1 AL392083.1 RFT1 ZC2HC1A ZMYND12 LRRC8C EMILIN1 MIR550B2 ST20 BECN1 COMMD4 DUSP1 LUC7L LSM7 IL5RA LINC01470 COPRS BCRP3
ENSG00000257847 ENSG00000271741 BTBD8 ENSG00000255517 ELANE RPL36AL ZNF594-DT AC069213.1 GAS2L1 PSMD4 MBD4 AL359397.1 SMS G6PD TRAF2 CYP24A1 EHMT1 MRPL11 FER1L6-AS1 RNGTT MCCC2 MAP3K2-DT ALMS1 BTBD6 CHD9
TBX6 AC053503.5 CDC23 ZNF781 AL049569.1 SHB MTF2 MRPL20 RIDA SLC25A28 SHMT2 LINS1 SLC25A51 ENSG00000270673 RAB11B CDC14A JPH4 RBM34 SARDH DOP1A SYT7 MADCAM1 AL590714.1 ARNT2 LINC00467
AC134312.1 AC087292.1 FTO PAG1 MTIF2 FOXK2 ENSG00000219085 ECD ARPC2 TPGS1 SSH1 AMDHD2 ACER2 KLF5 NAPEPLD LRRC8C-DT EIPR1 RSPRY1 PPP1R12A RNU2-37P LCOR ENSG00000242073 DDX46 WNT16 GGT5
PTCH1 AC093904.1 TIPRL TMC4 SAMD11 CCZ1P1 KAT6B SSTR2 LINC01194 ZNF623 BUB3 MIR1207 PEX3 MCPH1 PER1 LINC02028 RNF114 PIN1 MIA3 MIR4453HG TMEM150A ZGPAT BEND3 LTO1 SLC39A11
PRAME-AS AC012313.7 ORMDL3 P3R3URF-PIK3R3 MYBBP1A ENSG00000213904 AP2A2 LINC02348 LIG3 CBFB PCSK2 POGLUT1 NID2
